GO term: chromatin looping
Species: Candidozyma auris
Database: Gene Ontology annotations
Description: A chromatin organization process that starts with the loading of an extrusion motor (by an SMC family complex) onto the chromatin, followed by chromatin extrusion that stops at loop anchoring sites on the chromosome.
Identifier: GO:0140588
Synonyms: chromatin loop assembly; DNA loop extrusion
Parent terms: is a chromatin organization
Aspect: biological process
Evidence codes: IEA electronic annotation

Genes annotated directly (3):
- B9J08_000628: acts upstream of or within, IEA
- B9J08_004853: acts upstream of or within, IEA
- B9J08_005053: acts upstream of or within, IEA
